# Enterochromaffin cell, Ileum

Organism: Mus musculus
Source: CellMarker 2.0
Tissue: Ileum
Condition: normal

Marker genes (3):
- Slc18a1 (solute carrier family 18 (vesicular monoamine), member 1): experiment (PMID 16455786)
- Cga (glycoprotein hormones, alpha subunit): experiment (PMID 16455786)
- Tph1 (tryptophan hydroxylase 1): experiment (PMID 16455786)

Cell Ontology: CL:0000577
Papers: Isolation, functional characterization, and transcriptome of Mastomys ileal enterochromaffin cells. American journal of physiology. Gastrointestinal and liver physiology 2006 (PMID 16455786)
